MTRFR (Homo sapiens): relations recorded in curated interaction databases

MTRFR interacts with AARS2 (BioGRID) [PMID 32877691]; ABCB7 (BioGRID) [PMID 32877691]; ACADM (BioGRID) [PMID 32877691]; ACAT1 (BioGRID) [PMID 32877691]; ACOT1 (BioGRID) [PMID 32877691]; ACOT2 (BioGRID) [PMID 32877691]; AFG3L2 (BioGRID) [PMID 32877691]; AK4 (BioGRID) [PMID 32877691]; ALAS1 (BioGRID) [PMID 32877691]; ALDH2 (BioGRID) [PMID 32877691]; ALYREF (BioGRID) [PMID 32877691]; APP (BioGRID) [PMID 21832049]; ATP5MF-PTCD1 (BioGRID) [PMID 32877691]; ATPAF1 (BioGRID) [PMID 32877691]; BCS1L (BioGRID) [PMID 32877691]; BOP1 (BioGRID) [PMID 32877691]; CARS2 (BioGRID) [PMID 32877691]; CDK2 (IntAct/BioGRID) [PMID 21988832]; CDK5RAP1 (BioGRID) [PMID 32877691]; CENPV (BioGRID) [PMID 32877691]; CLPX (BioGRID) [PMID 32877691]; COIL (BioGRID) [PMID 32877691]; COX5A (BioGRID) [PMID 32877691]; CS (BioGRID) [PMID 32877691]; DAP3 (BioGRID) [PMID 32877691].
MTRFR interacts with DBT (BioGRID) [PMID 32877691]; DDX50 (BioGRID) [PMID 32877691]; DDX54 (BioGRID) [PMID 32877691]; DHX30 (BioGRID) [PMID 32877691]; DLAT (BioGRID) [PMID 32877691]; DLST (BioGRID) [PMID 32877691]; EARS2 (BioGRID) [PMID 32877691]; ECHS1 (BioGRID) [PMID 32877691]; EIF2AK2 (BioGRID) [PMID 32877691]; ELAC2 (BioGRID) [PMID 32877691]; ERAL1 (BioGRID) [PMID 32877691]; ESR1 (IntAct/BioGRID) [PMID 31527615]; ETFA (BioGRID) [PMID 32877691]; ETFB (BioGRID) [PMID 32877691]; FASTKD2 (BioGRID) [PMID 32877691]; GADD45GIP1 (BioGRID) [PMID 32877691]; GATB (BioGRID) [PMID 32877691]; GATC (BioGRID) [PMID 32877691]; GFM1 (BioGRID) [PMID 32877691]; GLS (BioGRID) [PMID 32877691]; GRSF1 (BioGRID) [PMID 32877691]; GTPBP10 (BioGRID) [PMID 32877691]; GTPBP6 (BioGRID) [PMID 32877691]; GUF1 (BioGRID) [PMID 32877691]; H2BC3 (BioGRID) [PMID 32877691].
MTRFR interacts with H2BC5 (BioGRID) [PMID 32877691]; H3-7 (BioGRID) [PMID 33961781]; HADH (BioGRID) [PMID 32877691]; HADHA (BioGRID) [PMID 32877691]; HARS2 (BioGRID) [PMID 32877691]; HINT2 (BioGRID) [PMID 32877691]; HMGA1 (BioGRID) [PMID 32877691]; HNRNPAB (BioGRID) [PMID 32877691]; HNRNPDL (BioGRID) [PMID 32877691]; HNRNPH3 (BioGRID) [PMID 32877691]; HNRNPK (BioGRID) [PMID 32877691]; HNRNPL (BioGRID) [PMID 32877691]; HNRNPR (BioGRID) [PMID 32877691]; HSD17B10 (BioGRID) [PMID 32877691]; HSPE1 (BioGRID) [PMID 32877691]; IARS2 (BioGRID) [PMID 32877691]; IBA57 (BioGRID) [PMID 32877691]; ILF3 (BioGRID) [PMID 32877691]; KGD4 (BioGRID) [PMID 32877691]; LARS2 (BioGRID) [PMID 32877691]; LETM1 (BioGRID) [PMID 32877691]; LPL (BioGRID) [PMID 33961781]; LRPPRC (BioGRID) [PMID 32877691]; METTL15 (BioGRID) [PMID 32877691]; MMAB (BioGRID) [PMID 32877691].
MTRFR interacts with MRM3 (BioGRID) [PMID 32877691]; MRPL1 (BioGRID) [PMID 32877691]; MRPL10 (BioGRID) [PMID 32877691]; MRPL12 (BioGRID) [PMID 32877691]; MRPL13 (BioGRID) [PMID 32877691]; MRPL14 (BioGRID) [PMID 32877691]; MRPL15 (BioGRID) [PMID 32877691]; MRPL16 (BioGRID) [PMID 32877691]; MRPL17 (BioGRID) [PMID 32877691]; MRPL18 (BioGRID) [PMID 32877691]; MRPL19 (BioGRID) [PMID 32877691]; MRPL2 (BioGRID) [PMID 32877691]; MRPL20 (BioGRID) [PMID 32877691]; MRPL21 (BioGRID) [PMID 32877691]; MRPL22 (BioGRID) [PMID 32877691]; MRPL23 (BioGRID) [PMID 32877691]; MRPL24 (BioGRID) [PMID 32877691]; MRPL27 (BioGRID) [PMID 32877691]; MRPL28 (BioGRID) [PMID 32877691]; MRPL3 (BioGRID) [PMID 32877691]; MRPL30 (BioGRID) [PMID 32877691]; MRPL32 (BioGRID) [PMID 32877691]; MRPL34 (BioGRID) [PMID 32877691]; MRPL35 (BioGRID) [PMID 32877691]; MRPL37 (BioGRID) [PMID 32877691].
MTRFR interacts with MRPL38 (BioGRID) [PMID 32877691]; MRPL39 (BioGRID) [PMID 32877691]; MRPL4 (BioGRID) [PMID 32877691]; MRPL40 (BioGRID) [PMID 32877691]; MRPL41 (BioGRID) [PMID 32877691]; MRPL42 (BioGRID) [PMID 32877691]; MRPL43 (BioGRID) [PMID 32877691]; MRPL44 (BioGRID) [PMID 32877691]; MRPL45 (BioGRID) [PMID 32877691]; MRPL46 (BioGRID) [PMID 32877691]; MRPL47 (BioGRID) [PMID 32877691]; MRPL48 (BioGRID) [PMID 32877691]; MRPL49 (BioGRID) [PMID 32877691]; MRPL50 (BioGRID) [PMID 32877691]; MRPL51 (BioGRID) [PMID 32877691]; MRPL52 (BioGRID) [PMID 32877691]; MRPL53 (BioGRID) [PMID 32877691]; MRPL55 (BioGRID) [PMID 32877691]; MRPL57 (BioGRID) [PMID 32877691]; MRPL58 (BioGRID) [PMID 32877691]; MRPL9 (BioGRID) [PMID 32877691]; MRPS10 (BioGRID) [PMID 32877691]; MRPS11 (BioGRID) [PMID 32877691]; MRPS14 (BioGRID) [PMID 32877691]; MRPS16 (BioGRID) [PMID 32877691].
MTRFR interacts with MRPS17 (BioGRID) [PMID 32877691]; MRPS18A (BioGRID) [PMID 32877691]; MRPS18B (BioGRID) [PMID 32877691]; MRPS18C (BioGRID) [PMID 32877691]; MRPS2 (BioGRID) [PMID 32877691]; MRPS21 (BioGRID) [PMID 32877691]; MRPS22 (BioGRID) [PMID 32877691]; MRPS23 (BioGRID) [PMID 32877691]; MRPS24 (BioGRID) [PMID 32877691]; MRPS25 (BioGRID) [PMID 32877691]; MRPS26 (BioGRID) [PMID 32877691]; MRPS27 (BioGRID) [PMID 32877691]; MRPS28 (BioGRID) [PMID 32877691]; MRPS30 (BioGRID) [PMID 32877691]; MRPS31 (BioGRID) [PMID 32877691]; MRPS33 (BioGRID) [PMID 32877691]; MRPS34 (BioGRID) [PMID 32877691]; MRPS35 (BioGRID) [PMID 32877691]; MRPS5 (BioGRID) [PMID 32877691]; MRPS6 (BioGRID) [PMID 32877691]; MRPS7 (BioGRID) [PMID 32877691]; MRPS9 (BioGRID) [PMID 32877691]; MTERF3 (BioGRID) [PMID 32877691]; MTG1 (BioGRID) [PMID 32877691]; MTNAP1 (BioGRID) [PMID 32877691].
MTRFR interacts with MTPAP (BioGRID) [PMID 32877691]; MTRES1 (BioGRID) [PMID 32877691]; MYLK2 (IntAct/BioGRID) [PMID 26186194, 28514442, 33961781]; NDUFA12 (BioGRID) [PMID 32877691]; NDUFA2 (BioGRID) [PMID 32877691]; NDUFA5 (BioGRID) [PMID 32877691]; NDUFA6 (BioGRID) [PMID 32877691]; NDUFA7 (BioGRID) [PMID 32877691]; NDUFA9 (BioGRID) [PMID 32877691]; NDUFAB1 (BioGRID) [PMID 32877691]; NDUFAF2 (BioGRID) [PMID 32877691]; NDUFAF4 (BioGRID) [PMID 32877691]; NDUFAF7 (BioGRID) [PMID 32877691]; NDUFS1 (BioGRID) [PMID 32877691]; NDUFS2 (BioGRID) [PMID 32877691]; NDUFS3 (BioGRID) [PMID 32877691]; NDUFS4 (BioGRID) [PMID 32877691]; NDUFS6 (BioGRID) [PMID 32877691]; NDUFS7 (BioGRID) [PMID 32877691]; NDUFS8 (BioGRID) [PMID 32877691]; NDUFV1 (BioGRID) [PMID 32877691]; NDUFV2 (BioGRID) [PMID 32877691]; NDUFV3 (BioGRID) [PMID 32877691]; NFS1 (BioGRID) [PMID 32877691]; NGRN (BioGRID) [PMID 32877691].
MTRFR interacts with NME4 (BioGRID) [PMID 32877691]; NOA1 (BioGRID) [PMID 32877691]; NOP2 (BioGRID) [PMID 32877691]; NUDT19 (BioGRID) [PMID 32877691]; OGDH (BioGRID) [PMID 32877691]; OXA1L (BioGRID) [PMID 32877691]; PAM16 (BioGRID) [PMID 32877691]; PDHA1 (BioGRID) [PMID 32877691]; PDHB (BioGRID) [PMID 32877691]; PNPT1 (BioGRID) [PMID 32877691]; POLDIP2 (BioGRID) [PMID 32877691]; POLG (BioGRID) [PMID 32877691]; POLRMT (BioGRID) [PMID 32877691]; PPIF (BioGRID) [PMID 32877691]; PREPL (BioGRID) [PMID 32877691]; PRORP (BioGRID) [PMID 32877691]; PTCD3 (BioGRID) [PMID 32877691]; PYCR1 (BioGRID) [PMID 32877691]; PYCR2 (BioGRID) [PMID 32877691]; QRSL1 (BioGRID) [PMID 32877691]; RAB5C (BioGRID) [PMID 32877691]; RBM28 (BioGRID) [PMID 32877691]; RBMX (BioGRID) [PMID 32877691]; RCC1L (BioGRID) [PMID 32877691]; RPF2 (BioGRID) [PMID 32877691].
MTRFR interacts with RPUSD4 (BioGRID) [PMID 32877691]; RTN4IP1 (BioGRID) [PMID 32877691]; SHMT2 (BioGRID) [PMID 32877691]; SIRT1 (BioGRID) [PMID 32877691]; SLC30A9 (BioGRID) [PMID 32877691]; SLIRP (BioGRID) [PMID 32877691]; SRSF10 (BioGRID) [PMID 32877691]; SRSF9 (BioGRID) [PMID 32877691]; SSRP1 (BioGRID) [PMID 32877691]; STOML2 (BioGRID) [PMID 32877691]; SUCLA2 (BioGRID) [PMID 32877691]; SUPV3L1 (BioGRID) [PMID 32877691]; TACO1 (BioGRID) [PMID 32877691]; TARS2 (BioGRID) [PMID 32877691]; TEFM (BioGRID) [PMID 32877691]; TFAM (BioGRID) [PMID 32877691]; TIMM44 (BioGRID) [PMID 32877691]; TNIP2 (BioGRID) [PMID 27609421]; TOP2A (BioGRID) [PMID 32877691]; TRA2B (BioGRID) [PMID 32877691]; TRMT10C (BioGRID) [PMID 32877691]; TRMT61B (BioGRID) [PMID 32877691]; TRUB2 (BioGRID) [PMID 32877691]; TWNK (BioGRID) [PMID 32877691]; VAMP3 (BioGRID) [PMID 32877691].
MTRFR interacts with VWA8 (BioGRID) [PMID 32877691]; XDH (BioGRID) [PMID 33961781]; ZRANB1 (BioGRID) [PMID 35944360].